GOBP_REGULATION_OF_CELLULAR_LOCALIZATION
Homo sapiens, MSigDB 2026.2.Hs, GO biological process

regulation of cellular localization

Exact source: GO:0060341

Members (494):
ZDHHC2, IWS1, ADCYAP1R1, NEDD4, PDZK1, BCL2L1, STRIT1, ATP2C1, P2RX4, P2RX2, RUFY3, SFN, WNK4, GRIN1, LZTFL1, ACSL3, PPP2R5A, ZFAND1, LRRC15, GSN, SNX3, CEP131, RAB21, MLXIPL, NR1H4,
SLC30A1, TREM2, PCM1, RBM10, ASPH, PARD6G, ALDH7A1, USP7, CNST, RFX6, DPP10, ABCC8, PLA2G6, VPS11, CPLX1, ACTB, GPER1, TMED2, ARFIP1, EP300, PGRMC1, CLIP3, MAP2, STX18, IQSEC2,
GBP1, TRPC3, FAM170A, PICALM, EGFR, MAP2K2, CDK5, PRKCH, PID1, OAZ2, DYNC1LI1, GPLD1, ADRA2A, SMAD3, JAGN1, EMD, JUP, EHD1, NOS1, TRIM46, CPSF6, YWHAB, CNPY4, EPO, ZDHHC8,
GPRC6A, CHP1, PIK3R2, ARHGEF16, KCNK16, NMU, GIT1, CAMK2D, IL1B, TRIM28, INS, BAIAP3, TMEM108, GNAS, ITGB1, RDX, NR1D1, JAK2, MAPK1, WNK1, OAZ1, XBP1, DHX9, CLTC, NCBP2,
CACNG4, HNRNPAB, NUS1, SQSTM1, CD81, GAS1, STX4, FEZ1, HRAS, LEP, MTMR2, TRPM5, KIF5B, SYBU, SLC9B2, CABP1, TGFB1, OXCT1, EPHA3, ZMYND8, NDEL1, KIF20B, RHOG, CD4, SEC24A,
ZBED6, KCNE1, DENND10, NUP214, CRIPT, AGR2, CACNG2, PRKACA, GRIPAP1, XPO4, PRKCE, IFNG, CAMK2A, TENM1, PPP3CB, STK11, PKP1, DYNLL1, MESD, PTPN14, CEMIP, CAMK1, HPCA, NUMB, CDH2,
PAK1, MIR210, ARV1, LRRK2, CHP2, LARGE1, CAMK2B, PDE8B, MSN, PDPK1, EPHB2, RAB11FIP3, ATP13A2, LINC01134, SEC24B, LCN2, ZDHHC7, ZDHHC5, PLA2G1B, GPC3, NADK, DYNLT1, TRIM58, USP17L2, SLN,
ADCY5, MIR185, DYNLRB2, PRR5L, CALCA, PPP1R9B, SNX12, PRNP, MYLK2, LAMC1, ICE1, ITGB3, NLGN2, STAC, TNF, MIEF1, RANGRF, PTPN1, ANXA13, CDK16, VAMP4, NSUN2, OSBP, RAPGEF3, SPAG5,
VPS4A, CDKN2A, OAZ3, LGALS3, TNFAIP6, C2CD5, MIEF2, TPR, P2RX3, UCP2, RAC1, CEP290, MDM2, ABI3, SIRT6, TMEM97, CHMP3, PDCD10, NUP153, PLN, STXBP4, MRAP2, PPARD, POPDC1, NETO1,
SSH1, RIPOR1, CSK, WNT3A, EPHA2, ANXA2, DYNC1LI2, NF2, SORBS1, SETD2, STX3, AR, SHISA6, TRPA1, CDH1, CD36, RANGAP1, PARD6B, GAS6, ITGB2, PGAP1, LGALS13, PRKCD, OLFM1, RAB11A,
STAC3, MAP2K1, LDLRAP1, SEPTIN8, TARDBP, MIR223, RAB29, SP100, NECAB2, MAVS, IFT27, STAC2, CAMP, ARRB1, FRAT1, TNNC1, MUSK, AP2M1, ITGB1BP1, ATP9A, ACTN2, NUP58, MTCL1, PPFIA1, GDI1,
ARHGAP44, HAP1, WNK3, MRGPRE, VAMP2, FYN, P2RX5, NRDE2, UHMK1, PLS1, DYNLRB1, DSG3, CAMK2G, ECT2, KLF7, MLC1, SPTBN1, B3GAT3, EIPR1, GPC1, SEC31B, CARTPT, MDFIC, INSIG1, FERMT1,
SUMO1, VPS26B, RAB11FIP2, RAP1A, CIB1, ALKBH5, LYPLA1, LGI1, ERBB2, FAM76B, TTC21B, DMAP1, SRI, EZR, MRAP, SAR1B, RAN, FZD9, ADAM10, VPS35, ANK3, SRC, PTPN9, SEC13, AP2B1,
VIL1, TRPM4, ISCU, DAB2, SEC31A, STOM, PKDCC, C2CD2L, RAB11B, MEST, HSP90AA1, SEC24D, APOD, PRKD1, IFI27, SEC24C, BORCS5, LCP1, LAMA1, TMBIM6, DDX39A, RUFY4, SLC2A2, FLNA, RINT1,
PIK3R1, SCP2, CRYAB, ARHGAP8, GRK2, TBC1D20, TRAF6, HYAL2, BMP4, UFM1, CDK1, SAR1A, PRKCI, SIRT7, OGT, LRP1, NKD2, MIR27B, DYNLT3, DOP1B, GPC5, AKAP8L, MX2, INPP5F, LRP4,
YIPF5, AKAP5, AKT2, NRXN1, NDRG4, ADAM22, CAV1, PARD6A, PLA2G3, FOXA2, LYPLAL1, TMEM59, PRKN, PML, GPC2, SLC5A3, DLG1, TCAF1, LAMB1, CHRM1, DMTN, HLA-DRB1, IPO5, DYNC1H1, INPP5K,
PLK3, ZIC1, PIK3CA, GPC4, PIM3, SCFD1, ITGAM, DYNC1I2, EPB41L3, ABCA12, EFNA5, YWHAE, KIAA1614, VTI1B, ITGA3, DYNC1I1, HDAC3, RIOK2, PARK7, UBR5, ARHGAP1, ALDOA, SUFU, RBM22, SHISA5,
RSC1A1, MON2, BRSK2, DYNLL2, TMBIM1, TCAF2, KHDRBS1, LAMP1, APPL1, RBM4, ARF6, MLLT6, EHD2, GCG, STX11, GSK3B, BARD1, RHOQ, BAG3, GHSR, RAB23, NFKBIA, ABCA2, MIR17, NUMA1,
ATP2A1, ANP32B, DYNLT2B, PLA2G4E, RACK1, KCNB1, PTPN23, CACNA2D1, MAPK3, ZPR1, ADCY8, DAG1, TMEM53, AKT1, EFCAB7, ZC3H12A, TUNAR, GPC6, RAMP3, RNF139, AAAS, EPHA5, MRLN, P2RX7, CRYAA,
NEAT1, HCLS1, DSG1, GHRL, PCNT, PRP4K, MYBPC3, PCSK9, NETO2, SNAPIN, GABARAP, MMP14, CLN3, MTMR4, HHEX, SH3TC2, DNAJC13, SORL1, ATP2B4
